# Chromosome 10 uniparental disomy

Organism: Homo sapiens
Source: Enrichr library Rare Diseases AutoRIF ARCHS4 Predictions
Set type: genes associated with a disease
Resource: https://amp.pharm.mssm.edu/geneshot/

Genes (200):
CCL3, TNFRSF14, CD19, CD80, GBP4, NFKBIE, IFIH1, TNIP1, RFTN1, RIN3, IRF8, DOT1L, P2RY10, CCR5, HCLS1, STX11, KMO, BCL3, PRMT2IP, TAP1, EMILIN2, MX1, BTK, ICAM1, MX2,
SLC43A3, SLAMF1, IL10, KLF13, ZBTB32, DOK3, CD40, SLAMF7, PLEKHA2, CYTH1, EHD1, LILRB5, LYN, PARP14, IRF1, TRAF1, FCGR2B, IRF5, LGALS9, ARHGAP31, ZNFX1, GADD45B, CD68, FMNL3, NCF1C,
ARHGAP30, ZC3H12A, MDFIC, HLA-DMB, CD180, CIITA, MYO9B, TNFAIP2, ELF4, P2RY8, FTL, NFKB2, HLA-DQB1, STAT2, TAPBPL, NEURL3, NINJ1, RASSF5, NCKAP1L, SIGLEC1, TNFAIP8, SPN, AMPD3, CD37, NRROS,
TRIM22, IFI35, RCSD1, DUSP5, RNF19B, RHOG, IL10RA, GRN, PIM3, PTK2B, RILPL2, APOL2, FCRLA, ANKRD33B, CD48, CD84, ATF5, ARID5A, MYO1G, SNX29, WDFY4, NLRC5, TSPAN33, FNBP1, TLR7,
DTX3L, CD22, PLAUR, IKZF2, LAPTM5, PILRA, MOB3A, NFATC1, IL21R, VAV1, MMP19, UNC93B1, SQOR, DHX58, LACTB, IRF4, NR3C1, PARVB, LPXN, SOCS1, PFKFB3, DOCK2, RUBCNL, LILRB2, PIK3AP1,
OASL, FOLR2, HLA-DRB1, CLEC17A, TYK2, RUNX3, MAP4K1, MAN2B1, PIK3R6, ADPRH, CCDC69, CD79A, RAB7B, IKZF1, GPR84, SLC2A6, PTPN6, LILRB4, GPR132, TNFRSF1B, PNRC1, OAS2, TRIM25, PRDM2, PI4K2B,
TFEB, SUSD6, SP100, TICAM1, LILRB1, ADORA2A, CCR7, CSK, MBD2, SGPP2, IFI16, FCER2, RAPGEF1, MCOLN2, DUSP2, STAT5A, IL1RN, DRAM1, RELB, SYK, LRCH1, PPP1R16B, LCP1, CH507-9B2.1, NFKB1,
PML, IL27, ENTPD1, FERMT3, SASH3, LY75, MSC, FAM107B, SOCS3, SLC15A3, CTSZ, STAT6, TNFSF9, CD53, BLK, CCL3L3, PIK3R5, SYNE3, IL4R, GRAMD1A, CD274, BMF, IRF9, IL15RA, CARMIL2
